MP:0001325 abnormal retina morphology
Mus musculus, Enrichr library MGI Mammalian Phenotype 2017

Set type: genes associated with a phenotype

Genes (202):
Slc9a8, Rbsn, Raf1, Myo10, Rdh10, Heyl, Lyst, Slc2a5, Fmr1, Oat, Rfx7, Col18a1, Dicer1, Col4a1, Fgf2, Sema3e, Fscn2, Pou4f2, Cdhr1, Arhgef11, Abcb11, Mib2, Rpe65, Crb1, Cfh,
Tead1, Crb2, Aire, Elovl4, Mpp4, Adrb2, Pias2, Arhgap25, Xrcc5, Dis3, Kl, Arf3, Map3k1, Pxdn, Bbs5, Ptf1a, Elk4, Ahcyl1, Cdkn2a, Rnaseh2c, Prdm16, Lamc1, Ywhaz, Itgb5, Epb41l5,
Rp1l1, Vsx2, Slc38a10, Foxe3, Nedd4l, Foxd1, Txnip, Gtf2b, Ercc3, Marcks, Rs1, Kdm2b, Nr2e1, Rtbdn, Otx2, Alcam, Cln6, Gja10, Bmp4, Acer1, Cabp4, Rom1, Rock1, Secisbp2, Adam17,
Rag1, Erc2, Slc24a5, TP53BP2, Guca1a, Arl6ip1, Casp3, Pard3, GULOP, Actn4, Stra6, Prnp, Pitx3, Prox1, Gpsm2, Bex1, Ncam1, Chm, C2ORF80, Dscaml1, Tenm2, Cd46, Spns2, Icam1, Retreg3,
Clk1, Pdgfb, Tulp1, Atp11a, 2900026A02Rik, Mitf, Adsl, Etfdh, Nrl, Lrp5, Prph2, Grip1, Serpinc1, Rbp4, Myh10, Unc119, Rorb, Tfap2a, Rcc2, Pde6b, Parp8, Phactr4, Prom1, Dscam, Scrib,
Arhgap35, Mertk, Grhl3, Foxo3, Msx2, Cx3cr1, Atoh7, Abca1, Cenph, Gje1, Apoc4, Itgb2, Tcf4, Ctla2b, Tyr, Lamb2, Pax2, Aktip, Six6, Rasgrp4, Cox7a1, Ccnd1, Me3, Meis1, Gli3,
Lgr4, Ctsd, Fat3, Adgrf5, Aoc1, Cbln3, Setd2, Ydjc, Cbs, Rnf13, Ppp1r13l, Rhbdl1, Setd4, Fdx1, Foxg1, Cacna1f, Cdkn1c, Cln3, Pygo2, Bbs4, Pnn, Rarb, Hsd17b1, Vldlr, Crx,
Mab21l1, Adipor1, Lama1, Sorbs2, Trp53, Mab21l2, Enpp1, Rsad1, Sod2, Cyp4v3, Cth, Gja8, Per2, Rho, Rsf1, Frem1, Rbp1, Mapt, Rpl24, Rpgr, Naglu, Casq2, Smoc1, Macrod2, Rab15,
Adam15, Marcksl1
